# Broad jaw

Organism: Homo sapiens
Source: Human Phenotype Ontology gene annotations

Bigonial distance (lower facial width) more than 2 SD above the mean (objective); or an apparently increased width of the lower jaw (mandible) when viewed from the front (subjective).

Genes with this phenotype in their diseases (7):
- LRP5 (LDL receptor related protein 5): Osteosclerosis-developmental delay-craniosynostosis syndrome (ORPHA:178377, very frequent)
- SH3BP2 (SH3 domain binding protein 2): Cherubism (ORPHA:184, very frequent)
- SNIP1 (Smad nuclear interacting protein 1): psychomotor retardation, epilepsy, and craniofacial dysmorphism (OMIM:614501, 2/2)
- GPR101 (G protein-coupled receptor 101): Acromegaly (ORPHA:963, frequent)
- ANO5 (anoctamin 5): Gnathodiaphyseal dysplasia (ORPHA:53697, very frequent)
- LRP6 (LDL receptor related protein 6): autosomal dominant osteopetrosis 4 (OMIM:621449, 3/3)
- AIP (AHR interacting HSP90 co-chaperone): Acromegaly (ORPHA:963, frequent)

Identifier: HP:0012802
Synonyms: Broad lower face; Broad mandible; Wide jaw; Wide mandible
Parent terms: is a Abnormal mandible morphology
